GO term: 'de novo' UMP biosynthetic process
Species: Canis lupus familiaris
Database: Gene Ontology annotations
Description: The chemical reactions and pathways resulting in the formation of UMP, uridine monophosphate, starting with the synthesis of (S)-dihydroorotate from bicarbonate; UMP biosynthesis may either occur via reduction by quinone, NAD+ or oxygen.
Identifier: GO:0044205
Synonyms: 'de novo' UMP biosynthesis
Parent terms: is a UMP biosynthetic process
Aspect: biological process
Evidence codes: IEA electronic annotation

Genes annotated directly (3):
- CAD (carbamoyl-phosphate synthetase 2, aspartate transcarbamylase, and dihydroorotase): involved in, IEA
- DHODH (dihydroorotate dehydrogenase (quinone)): involved in, IEA
- UMPS (uridine monophosphate synthetase): involved in, IEA
